microRNA set: GARNL3
Species: Homo sapiens
Database: miEAA, NPInter mature

microRNAs (6):
- hsa-miR-33a-3p
- hsa-miR-33b-3p
- hsa-miR-34a-3p
- hsa-miR-34c-5p
- hsa-miR-449a
- hsa-miR-449b-3p
